Transcription factor: PAX2 (paired box 2)
Species: Homo sapiens
Database: ChEA3, ARCHS4 co-expression library
Content: the 300 genes whose expression follows the factor's most closely across public RNA-seq samples

Co-expressed genes (300):
HOXD9, WFDC9, DEFB126, SPINT4, CRISP1, DEFB129, CDH24, HOXD10, EDDM3B, ELSPBP1, PATE3, NPHS2, TRABD2B, ADAM7, CDH16, HOXD4, SPINT3, MMP23B, LCN8, EDDM3A, PATE1, LCN12, HOXB6, CYS1, DEFB127,
HOXB8, DEFB110, PAX8, NPHS1, B4GALNT4, FBN3, HOXB3, AQP2, SLC34A1, HOXC6, WFDC13, DEFB106B, UMOD, LCN6, HOXC4, CLEC18C, UBALD1, PTH1R, BCAM, DEFB132, CLPSL1, MST1L, KIF12, KCNJ1, CUBN,
TMEM72, SGSM2, SPAG11B, JUND, PTOV1, HOXD11, HOXD8, PABPN1, CLCNKB, SIX2, SLC12A1, CLCNKA, CPXM1, HOXD3, LRCOL1, HOXB5, NR2F2, CLEC18B, NPFF, COL13A1, CES5A, KCNJ16, SAMD11, PTMS, NR2F1,
PKDCC, CLEC18A, HOXB7, CAMP, TCF21, SLC22A12, MIB2, SLC22A6, PCSK4, PTK7, DEFB114, KLF15, HNF1B, CFAP144P1, SCGB1D4, SPINK13, ERF, COL18A1, RNASE12, EVX2, AIF1L, GOLGA6L7, NAT8, RERE, PKHD1,
GARIN5B, DNAJB8, SIX5, SLC25A29, PLEKHG2, TEDDM1, RNF151, TAS1R3, WT1, PRM2, HOXB9, FAM187B, PLXNB1, NPIPB4, HOXA5, FBRSL1, GOLGA6L10, TEAD2, H1-7, COL27A1, ACTL7B, LENG8, TMEM174, TBC1D28, RNASE13,
PRM3, MUC15, LTBP4, CACNA1H, CCDC188, ARHGAP33, DEFB1, SLC22A2, LCN10, PALM3, SCRT1, GTF2IP20, SCGB2A1, DUOXA1, PRR30, WFDC6, IGSF9, GOLGA6L2, GOLGA6L3P, GOLGA6D, DYRK1B, HOMER2P2, FOXC2, SPATA3, PRM1,
GOLGA6L22, SMO, SPPL2C, ATN1, LELP1, HOXA3, CCDC185, GOLGA6L5P, GARIN2, SLC17A3, SLC25A1P3, TMEM191C, SALL1, OR7E104P, TSC2, ADAMTS15, TNP1, GOLGA2P7, TXNDC2, HOXC10, SPATA31A1, ACTRT2, ANKRD11, MIOX, SCGB1D2,
B4GALNT3, GOLGA6B, TRPM5, FREM1, UNCX, GARIN1B, RGL3, SLC6A13, OR2H1, SLC5A12, MEX3D, COL22A1, GOLGA6L6, HSD11B2, DOC2B, KIF2B, MTA1, TBC1D3B, MT-ND3, NRARP, GARIN6, SNRNP70, HOXB4, ADGRG2, GOLGA6L17P,
GOLGA2P6, WASH6P, TBC1D3P2, ACIN1, TPPP2, HOMER2P1, AKT2, MEX3B, ODF1, TNRC18, SLC13A3, MROH5, TMEM191A, PFN3, DEFB118, NPIPB6, GTSF1L, CLASRP, TBC1D3P1, NLGN2, TSSK2, JUN, GOLGA6C, MAGEA11, HOXC5,
SPATA31D5P, SPATA31F1, SRF, ANO8, TINAG, EFS, MMP26, SMARCA4, SPATA31C2, ADGRL1, TMCO5B, RAB11FIP3, FBRS, MDK, UBQLN3, DMPK, FAM171A2, GARIN3, CCDC54, PELP1, ETNK2, GIGYF1, ROBO3, SRRM5, SLC4A9,
WFDC10A, PPP1R12C, SF3A2, AKAP8L, SPATA31D1, SLC12A3, SPATA32, SLC22A8, TMEM259, OR7E156P, STPG3, TBC1D3G, NUP210P1, TRIM42, PPP1R2C, TMEM191B, LMNTD2, GTF2IP12, HOXC9, PHF1, CCDC63, SHISA8, FBXO17, ADAMTS7, SMCP,
PCGF2, FOXO6, SAMD4B, ANKRD13B, HMGB4, SLC17A1, GOLGA6L9, SPATA31A3, P2RX2, SPATA31C1, UNC5B, SF1, FXYD4, SPATA31D3, ZNF503, UBL4B, CSNK1E, TBC1D3F, ITGA8, EVX1, MROH7, ACTRT1, PAEP, CMIP, NPC2
